SGPP2
Homo sapiens, miEAA, miRTarBase mature

microRNAs (45):
hsa-miR-1225-3p, hsa-miR-1233-3p, hsa-miR-1247-3p, hsa-miR-1277-5p, hsa-miR-1304-3p, hsa-miR-1307-3p, hsa-miR-181d-3p, hsa-miR-1827, hsa-miR-190a-3p, hsa-miR-1910-3p, hsa-miR-2276-3p, hsa-miR-31-5p, hsa-miR-3160-3p, hsa-miR-3163, hsa-miR-3612, hsa-miR-3662, hsa-miR-3940-3p, hsa-miR-410-3p, hsa-miR-4269, hsa-miR-4284, hsa-miR-4487, hsa-miR-4514, hsa-miR-455-3p, hsa-miR-4638-5p, hsa-miR-4692,
hsa-miR-4722-5p, hsa-miR-4742-5p, hsa-miR-5011-5p, hsa-miR-5186, hsa-miR-550b-2-5p, hsa-miR-558, hsa-miR-572, hsa-miR-6499-3p, hsa-miR-650, hsa-miR-6511a-5p, hsa-miR-6516-5p, hsa-miR-6715b-5p, hsa-miR-6741-3p, hsa-miR-6807-5p, hsa-miR-6808-5p, hsa-miR-6890-3p, hsa-miR-6893-5p, hsa-miR-6894-5p, hsa-miR-940, hsa-miR-99a-5p
